# dorsal/ventral pattern formation

Organism: Homo sapiens
Source: miEAA, miRPathDB GO Biological process mature

microRNAs (3):
hsa-miR-203a-3p, hsa-miR-128-1-5p, hsa-miR-624-3p
